rhombomere cell migration
Gallus gallus, Gene Ontology annotations

The movement of a cell within a rhombomere. This process is known to occur as an early step in the generation of anatomical structure from a rhombomere.

Identifier: GO:0022035
Parent terms: is a cell migration in hindbrain; part of rhombomere development
Aspect: biological process
Evidence codes: IMP mutant phenotype

Genes annotated directly (1):
- NRP1 (neuropilin 1): involved in, IMP PMID:16959234
